membrane (part 1 of 3)
Homo sapiens, Harmonizome dataset COMPARTMENTS Curated Protein Localization Evidence Scores

Double layer of lipid molecules that encloses all cells, and, in eukaryotes, many organelles; may be a single or double lipid bilayer; also includes associated proteins. (Gene Ontology, GO_0016020)

Set type: cellular component
Association: protein-cellular component associations by integrating evidence from manual literature curation
Measurement: association by literature curation

Genes (8369):
SPPL3, OPA1, ITGA8, ITGA9, ITGA1, ITGA2, ITGA3, ITGA4, ITGA5, ITGA7, TRHR, CHST9, CHST8, CHST1, CHST2, CHST5, CHST4, CHST7, ITGAX, ITGAV, ITGAL, ITGAM, ITGAD, ITGAE, IGF2R,
SLC36A1, ART1, ART3, ART4, ADPGK, AAAS, SIDT2, ABCE1, PRKAR2A, PRKAR2B, MAGT1, ITGA2B, OR2K2, PTCH2, PTCH1, TIMM44, ERGIC2, ERGIC3, ERGIC1, B3GAT3, B3GAT2, B3GAT1, CALM2, CALM3, CALM1,
UPK1A, UPK1B, C19orf12, PTPN13, HLA-DQB1, HLA-DQB3, HLA-DQB2, CHMP7, OR52N4, OR52N5, OR52N2, OR52N1, ENTPD6, LRRC26, MPDU1, GCNT2, LPCAT4, LPCAT3, LPCAT1, ALPP, EBP, LNPEP, ALPI, SEC61A1, ALPL,
OR8U3, ATP5F1C, NPC1, DAG1, OR1S1, OR1S2, FCER1A, GGA1, FHOD1, GJC2, GJC1, PSMB2, CRIPTO, TMEM165, EVI2A, EVI2B, TAP1, TAP2, KRR1, DUX4L6, SLC18A3, SLC18A2, SLC18A1, RALBP1, SLC17A5,
SLC17A7, SLC17A1, SLC17A2, SLC17A3, ITCH, STS, RPL12, ADRA2C, MTCH2, SYT1, SYT4, FUBP3, SYP, SMPD3, SMPD2, ENO1, NPY2R, ANKFY1, MCL1, FKBP15, FKBP11, CNGB1, PLA2G6, PLA2G3, CCDC78,
CCP110, RPL18A, EPB41L3, KIDINS220, PCNT, DKK1, ILF3, ILF2, BOK, PPT1, PPP1R21, OR6V1, CNR1, ADAM10, ADAM11, ADAM12, ADAM17, ADAM18, ADAM19, G3BP1, OPALIN, SHANK1, PCSK7, OR2T34, OR2T35,
OR2T33, VPS28, OR4A47, ATP7A, ATP7B, MPHOSPH9, GJB6, ZW10, GABBR1, NLGN2, ARHGAP44, NUP107, CDC42EP2, CDC42EP5, ABI3, TESC, AOC2, CLINT1, AHRR, ADCY4, ADCY1, ADCY2, ADCY3, ADCY8, ADCY9,
XRCC5, XRCC6, ADCY10, OPN1MW, KCNA4, KCNA5, KCNA2, KCNA1, FTL, ZDHHC3, PLA2G2A, OR8J3, OR8J1, CYFIP2, NUP188, GLT8D1, OR2C3, OR2C1, OR51A2, MRGPRF, MRGPRG, BCL2, MTM1, SERPINB9, SERPINB1,
SPATA13, SPATA18, CPLX2, HFE, GPR146, GPR142, GPR143, GPR148, GPR149, HLA-B, HLA-A, DAGLA, DAGLB, HLA-G, HLA-F, SLC7A1, RIN1, MMS19, GLIPR1, RASA3, EZR, AMER1, OR5J2, GPR152, GPR150,
GPR157, RAB6A, RAB6B, SPART, HGSNAT, OR4L1, NAT8, ADGRL4, ADGRL2, ADGRL3, FAIM2, COX5A, COX5B, SLC35F6, SYNCRIP, ALG2, ALG3, ALG1, ALG6, ALG5, RTN1, FECH, ADAP1, ADAP2, SLN,
NOTCH4, NOTCH2, NOTCH3, RAPGEF6, RAPGEF2, NMBR, GLDN, DHRS13, GPHRB, GPHRA, ADIPOR1, MARK1, MARK2, MARK3, WDR11, USP9X, PLOD3, LDLRAD2, SLC25A31, SLC25A32, CHMP6, POMT1, AIF1, AGPS, STOM,
OR13G1, GPC1, GPC4, ALDH3A2, EDC3, EDC4, PSMD11, PSMD13, PSMD12, EXOSC10, OR10S1, EEF1A1, GCHFR, CALY, CALR, CALU, RFFL, RAB27A, RAB27B, LSAMP, CYP2D6, NUP62, CSF1R, OR7A5, CYTH1,
GCGR, CYTH3, CYTH2, CYTH4, PAM, DCC, CDH20, CDH23, FLRT1, FLRT3, FLRT2, ARCN1, EIF4EBP3, CKMT2, CD247, FMR1, SEL1L2, LYPD3, CALCOCO2, RGS5, RGS6, RGS2, RGS9, CD28, CD27,
CD24, FAT1, OR4F29, OR4F21, TRBC1, TRBC2, OR8B2, OR8B3, PLCD3, OR8B4, OR8B8, CKMT1A, CKMT1B, BCL2L13, BCL2L12, HSD11B1, RYK, BLOC1S6, SLC38A1, OCA2, CDIPT, STARD3NL, ERO1A, AP1S1, NLGN4X,
NCR1, SCN1B, SCN1A, UBA52, OR5B3, OR5B2, OR4D1, OR4D2, OR4D5, OR4D6, FANCI, HNRNPA1, ADGRD2, ADGRD1, IGLL1, HSPD1, FUT2, ATP10A, ATP10B, ATP10D, KRIT1, TRABD2A, SCRIB, TYMS, WWP2,
PRTN3, CTSA, CTSC, CTSG, CTSW, AMMECR1, EMD, GPR62, GPR63, GPR61, GPR68, OTOP1, OR14J1, ANO10, PEX11G, NRCAM, LYN, LY9, FERMT2, FERMT3, SYNGR2, SYNGR4, PRPH2, USP6NL, USP19,
CARMIL2, FXR1, FXR2, KLC2, CHCHD6, TMTC2, SI, B4GALNT1, B4GALNT2, NDE1, NRP1, NRP2, OR1J4, SIGLEC14, SIGLEC15, SIGLEC10, SIGLEC11, KIFC1, EPOR, OR2M2, AGAP2, TAPT1, BASP1, SLC23A2, YWHAQ,
YWHAB, FCRL2, YWHAG, FCRL6, YWHAE, HTR1D, PDCD1LG2, CHST11, CHST13, CHST12, CHST15, CHST14, AGER, PLD6, PLD1, DOCK8, DOCK9, GRIA4, ACSBG2, TNFRSF12A, SCNN1B, SCNN1A, SCUBE1, HACE1, PPIB,
PPIA, ATF6B, GLRB, RBM23, EPHA5, EPHA3, EPHA2, EPHA1, CD200R1, ARL3, ARL6, TF, CYP3A5, NECTIN1, TPCN1, MC3R, SLC4A5, SLC4A4, SLC4A7, SLC4A1, SLC4A3, SLC4A2, DCTN1, RPS4Y1, MXRA8,
IGSF8, IGSF1, HACL2, ITGB1, ITGB3, ITGB2, ITGB5, ITGB4, ITGB7, ITGB6, ITGB8, SLC37A1, RAN, EXT2, LY96, IL9R, MAOB, MAOA, SNCAIP, C1QBP, HNRNPL, TAAR5, TAAR6, TAAR1, TAAR2,
TAAR8, RCE1, SCN9A, ABCB7, ABCB6, ABCB5, ABCB4, ABCB9, GOLGB1, KCNV2, ITGA10, ITGA11, CCKBR, HERC1, HERC2, SLCO2B1, CD58, OSBP2, LRP2, LRP6, LRP8, HLA-DOA, HLA-DOB, STIM1, STIM2,
ANTXR1, ANTXR2, OR51S1, C8A, MAP7, CAMLG, PTPN22, PLEKHF2, DAAM1, EPHA10, MAPT, HLA-DQA1, HLA-DQA2, UTS2R, MSR1, MYCBP2, HK2, HK1, MSRA, SAMD8, OR4K13, CHRNA4, CHRNA5, CHRNA6, CHRNA7,
CHRNA1, CHRNA2, CHRNA3, AARS1, FSHR, AP5Z1, SIRPG, SIRPA, PRPH, GDAP2, GDAP1, IL3RA, MUC4, PTH2R, RHBDL1, MDGA1, FDFT1, CYP27A1, NCAPH2, SLCO1A2, CXADR, DYNLL1, DYNLL2, NPY1R, TTC17,
TTC19, SLC31A1, PTDSS1, KIF16B, CATIP, CEMIP, AADAC, EPCAM, COL6A1, PLLP, PCM1, LRRK2, MRPL19, KDSR, RAB40AL, PHLPP1, DDX24, P2RX1, P2RX3, P2RX2, P2RX5, P2RX4, P2RX6, RMDN3, DIS3,
BPNT2, CHKB, DST, THBD, CNGB3, SCARF1, CCDC77, DOCK2, GRIN3A, CERK, FADD, TAS2R20, AP2B1, PCDH12, VPS53, PVR, COL17A1, ALPG, VTI1B, CHSY1, OCIAD1, CHERP, HELZ, KRT6A, COMT,
OR52L2P, ZDHHC20, MS4A8, MS4A7, MS4A2, DSC3, DSC1, KCNN4, KCNN3, KCNN2, KCNN1, TYSND1, NUP153, OR2F1, NUP155, SORCS1, SORCS2, SORCS3, MAPK3, MAPK1, CUZD1, SERPINA5, PRIM1, MUC17, MUC16,
MUC12, OR52K1, GPR119, OR2L3, RASGRP2, RASGRP3, RASGRP1, RASGRP4, HCK, P2RY14, P2RY10, P2RY11, P2RY12, P2RY13, OR5W2, DAB2, RAB5A, RAB5C, COX6C, BUB1, OGT, SLC35C1, XG, CRHR1, TECPR1,
COQ4, FCHO2, FCHO1, AUP1, GEM, RIC8B, RABAC1, ST6GAL2, RPS26, RPS24, RPS23, RPS20, OR1E2, OR1E1, CHMP1A, PREB, PREP, MIEN1, NBAS, TMBIM6, TMBIM1, DRD5, DRD3, DRD1, GLG1,
ENTPD4, ENTPD2, ENTPD1, TNFRSF10A, PROCR, KIF3B, TMEFF2, STAMBP, TLR10, TBXA2R, KIAA2013, EMP3, EMP1, VHL, SGPL1, APBB1, APBB2, DIAPH1, COX6A1, COX6A2, SNX33, GABRR1, GABRR2, NUS1, ATP6V1E1,
KRTCAP3, HSD17B4, HSD17B7, PARD3, PSKH1, IL33R, TNFRSF21, TNFRSF25, HTATIP2, SLC29A3, SLC29A2, SLC29A1, GNL3L, OR5AK3P, CBX3, OR10Z1, CD244, PFKP, PFKM, PFKL, CLEC4M, SSR1, SSR2, SSR3, SSR4,
HM13, PGK1, OXA1L, DOCK10, SLC12A4, DPM3, DPM2, DPM1, CDH11, CDH13, CDH12, CDH15, CDH19, CDH18, OR4A16, OR4A15, NPBWR1, HTR1A, CKAP4, CKAP5, BCL2L1, ITSN1, TREH, OS9, NPHS2,
NPHS1, TMEM50B, ABL1, TMED7, TMED2, TMED1, BAIAP2L2, HNRNPU, HNRNPK, FASN, HNRNPM, HNRNPF, SLC6A12, CD52, CD53, CD55, CD59, SLC11A1, H4C3, H4C2, H4C1, H4C6, H4C5, H4C4, H4C12,
H4C11, H4C9, H4C8, H4C13, OR9I1, KCNF1, PTRH2, OR5D18, GTF3C1, MFSD12, OR5D13, OR5D14, OR5D16, EPS15L1, ATAD1, TCIRG1, EEA1, YRDC, CHID1, AHCTF1, RINT1, PINK1, NPFFR2, NPFFR1, RPS6KB1,
TRADD, F2RL3, F2RL2, F2RL1, XAB2, ST6GAL1, POLR3A, LARGE1, SCRN1, NPBWR2, SLC52A1, SLC52A3, SLC52A2, SLC6A11, SLC6A16, SLC6A15, SLC6A14, OR2AK2, CALHM1, HPN, KRAS, ADAM7, ADAM2, EEF1G, ADAM8,
ADAM9, RPL8, RPL9, RPL6, RPL4, RPL5, FEN1, SCD, ERMAP, ITM2C, RPL7, OR1M1, ACVR1, MIEF1, MIEF2, TBC1D10C, TBC1D10A, CAMK2D, CAMK2G, CAMK2B, ENOX2, WDR41, WDR44, PRKDC, TMEM67,
SLC7A9, MCAM, IL21R, ITM2B, VPS25, MAP3K13, TAS2R50, RARS1, JAKMIP1, F11, PTPRCAP, NOP14, VPS52, DNAJC14, DNAJC13, DNAJC10, EPRS1, DNAJC19, NRM, IER3IP1, NUP214, NUP210, DUOX1, ECH1, CDHR2,
RAB22A, CYP1A1, CYP1A2, FIS1, OR5H15, OR5H14, CYP2A6, OR7E24, OR10R2, DGCR2, OR11L1, RHOT1, RHOT2, NOX1, NOX4, MTFR1, CNKSR2, CYSLTR2, CYSLTR1, PTGIS, PTGIR, CLTCL1, HSPA14, PDE2A, MIA2,
STAMBPL1, STK38L, PKHD1L1, AP3M1, ICAM3, DHFR2, ESYT1, ESYT2, ESYT3, CXCR3, CXCR2, CXCR1, CXCR6, CXCR5, CXCR4, CLRN1, OR9A2, OR9A4, PALM, OR2V2, TBC1D10B, PRSS8, PXMP4, DLL1, DLL3,
CYP2C18, NAALADL1, AQP7, AQP4, AQP5, AQP2, AQP3, AQP8, AQP9, MPV17L, ADORA1, ADORA3, ACTC1, RACK1, ARL4A, KCNS1, KCNS3, SLCO2A1, OR2M5, OR2M4, OR2M7, OR2M3, DARS1, S100A12, CACNA2D1,
GRK6, GRK7, GRK5, GRK1, IRAG2, BSCL2, ADGRA1, ADGRA3, ADGRA2, SYNE1, SYNE2, SYNE3, OR8B12, ULK2, ULK1, TNF, STK10, GRB14, GPR15, GPR19, GPR18, KCNMA1, PCYOX1L, HEATR5B, OR14C36,
PLXNC1, ZNRF1, ZNRF3, ZNRF2, MYBBP1A, FLNA, TESPA1, SIT1, PLCG2, PSMD7, PSMD1, PSMD3, PSMD2, ADCY7, CEP350, PLA2R1, MAP3K11, CRNN, CTNNA1, OR5AU1, TM7SF3, ATP2C1, CERS6, CERS2, GP9,
GP5, GP6, MAN1A1, MAN1A2, ATIC, OR13J1, MAN2A1, EDA2R, LCT, SYN3, NPY4R, GABRB1, GABRB3, RAP1GAP, OPRK1, PTTG1IP, KCNA6, OR56A4, OR56A3, OR56A1, TGFA, PREX1, SLC14A2, SLC14A1, STT3B,
STT3A, OXGR1, SLC13A1, SLC13A4, SLC13A5, RGS17, RGS19, OR10J5, OR10J1, OR10J3, GRIN1, DHX9, NUP98, NUP93, GTSE1, B2M, SWAP70, PHLDA1, PHLDA3, GHDC, LRPAP1, SMAD5, SMAD1, SMAD3, FYCO1,
BFAR, OR6P1, MGRN1, PNN, MR1, APP, APC, MRGPRE, CYP2R1, CKLF, APLNR, CYP8B1, CLIC4, CLIC5, CLIC3, CLIC1, CDC5L, AP2A1, CSF2RB, CSF2RA, DMD, SEH1L, GAB2, DNAJB12, MPIG6B,
DNAJB14, OR8U1, EREG, ASAP2, OCRL, CALCRL, CSNK1G2, ANKLE2, OLR1, ARHGAP21, RSAD2, GALK1, IL4R, DYNC1LI1, DYNC1LI2, ABCG1, ABCG2, PLSCR2, PLSCR3, PLSCR1, SLA2, PKD1, PPAN-P2RY11, NUP160, GNA15,
GNA12, GNA13, GNA11, MFGE8, OR51H1, TMEM132D, CSNK1A1, RAP1B, OR51V1, LDLR, CAVIN3, OR52L1, SULF1, HVCN1, RND3, LRRC41, LRRC40, LRRC4C, OR5T1, OR5T3, OR5T2, ATP6V0A4, ATP6V0A1, ATP6V0A2, ATP5F1A,
ACOX3, ACOX1, GAL3ST3, GAL3ST2, GAL3ST4, ENDOU, SPG11, FLVCR2, COIL, HLTF, KRT2, KRT1, KRT5, KRT9, MOGS, RECK, INSR, SPTBN5, CHMP2A, CFAP410, PRF1, NCAPG2, GRK2, NMD3, BAIAP2,
GP1BA, GP1BB, ALDH18A1, NUP85, EDNRA, EDNRB, APOE, NUFIP2, CABP7, CABP2, CABP1, MBOAT7, CAVIN2, ALAS2, ACBD3, ACBD5, BMX, OR5B17, CCDC6, TMEM273, NDFIP2, OR6X1, KEL, STAB1, STAB2,
ECE2, ECE1, OR6C75, OR6C74, ACADVL, CAV2, CAV3, CAV1, LRRC32, SKAP2, SKAP1, CLEC7A, KIR3DL1, KIR3DL2, KIR3DL3, LMNB2, IL13RA2, IL13RA1, LMNB1, CCDC88B, JMJD7, APPL1, APPL2, SIGMAR1, HS3ST5,
OR2T10, OR2T11, OR2T12, OR7G2, OR7G3, OR7G1, ZP1, ZP3, ZP2, ZP4, TTYH1, TTYH3, STK11IP, OR9Q2, OR9Q1, HTR2A, HTR2C, HTR2B, GBA2, P2RX7, ATP5PF, ATP5ME, ATP5PD, ATP5PO, ATP5F1B,
ATP5F1E, ATP5F1D, MET, NHERF2, NHERF1, CPD, CYP46A1, LMTK2, GABRQ, GABRP, KRT10, GABRE, GABRD, ABHD17A, ABHD17B, MIA3, KCNC1, KCNC2, KCNC3, NGFR, ACAA1, OR3A1, OR3A2, OR3A3, GRIA3,
PLA2G4C, PLA2G4B, OR8H1, OR8H2, OR8H3, CMTM8, CMTM2, CMTM3, CMTM1, CMTM6, CMTM4, CMTM5, CHRFAM7A, NDUFA11, NDUFA12, NDUFA13, GNG5, UGT3A1, CLK3, ACVR2A, MTOR, OMG, HIP1, CYBB, CYBA,
ARHGAP45, CTNS, ROR1, KPNA6, KPNA2, KPNA1, FRS3, FRS2, GOLT1B, B4GALT1, B4GALT3, B4GALT2, B4GALT5, B4GALT4, B4GALT7, FCN1, OR5L1, OR5L2, CYP19A1, PTPN3, GPR50, LMF2, PPP2R1B, OR4B1, CSPG5,
AJAP1, HCAR2, HCAR1, HMOX2, TSPAN31, ALG9, PDCD1, ARFGEF1, ARFGEF2, KARS1, PDCD10, OR14K1, PRNP, TMEM59, ACLY, OR1B1, MGST2, MGST3, LSS, MPV17, VAPB, VAPA, SLFN12L, KIF4A, DHRS7B,
DMTN, CBLIF, ACTR1B, MCF2, PRPF8, PRPF6, PIP4K2C, DMBT1, PRKG1, PMEPA1, PDGFRB, PDGFRA, MCTP2, QSOX1, AGRN, RUFY1, OR13A1, NDC1, EIF4ENIF1, TRIM27, GNPAT, F2R, IHH, NTSR2, NTSR1,
OR4D11, BAG4, BAG5, ATXN10, TMPO, NAP1L1, IL1RAP, KANK1, CANX, ABHD1, AGO4, AGO3, AGO2, FAM120A, FZD8, FZD9, CYP2B6, OR10W1, AMFR, USO1, RPS18P12, PICK1, LPXN, NUP43, CSF3R,
PTGDR, TBC1D20, FUNDC1, TYRO3, WDFY3, GDPD1, SLC27A5, SLC27A4, SLC27A3, SLC27A2, ALOX5AP, MME, ALOX15B, SLC24A5, SLC24A2, SLC24A3, SLC24A1, ENDOD1, ITLN1, TULP3, TULP1, IFI16, MC5R, LPAR3, LPAR6,
LPAR4, LPAR5, LIMS1, H3C2, H3C3, H3C1, H3C7, H3C8, H3C4, H3C6, H3C12, H3C10, H3C11, ACKR1, ACKR3, GPER1, OMA1, C5AR2, C5AR1, RGR, ERP29, ABCA12, OR51F1, OR51F2, ARHGEF2,
CDH8, RHBG, MTG2, MTG1, MAEA, CDH2, RBSN, AOC3, DDX5, DDX6, DDX1, SCN3A, SCN3B, SLC7A8, HLA-C, SLC7A5, SLC7A3, HLA-E, AMER2, IPO9, IPO7, IPO4, IPO5, RAB8B, RAB8A,
FADS1, FADS3, FADS2, ACAD11, PLOD2, PLOD1, RAD21, ADGRF1, ADGRF2P, ADGRF3, ADGRF4, JPH3, SLITRK6, PIK3C2A, LST1, PRKRA, USP17L2, OR2V1, OR2AP1, ROM1, AP1S2, AP1S3, DCSTAMP, GPR45, FUT7,
FUT6, FUT5, FUT4, FUT3, FUT1, FUT8, GHR, ATP5MF, DDX39A, PEX11A, PEX11B, PAFAH1B3, ACTB, STARD13, OR1J2, OR1J1, NOP58, NOP56, AQP10, CHRM5, CHRM4, CHRM3, CHRM2, CHRM1, MGAT1,
MGAT2, MGAT3, MGAT5, MMP2, GNPTAB, JAML, USP30, SHMT2, LDLRAD4, RHBDF1, RHBDF2, CTNND1, OR5AP2, DUSP15, ATL3, ATL2, ATL1, SLC5A3, SLC5A5, NUF2, IGHMBP2, GSK3B, MSTO1, CARD11, NBR1,
GPR141, FGF10, VCAM1, GPBAR1, CYP2C19, KCNJ13, KCNJ12, KCNJ11, KCNJ10, KCNJ16, KCNJ15, KCNJ14, TMX1, OR56B4, OR56B1, MLC1, CDC42SE2, CDC42SE1, OR5AK2, VAC14, AKTIP, CYP2J2, TNFRSF10C, TNFRSF10B, TNFRSF10D,
CLCA2, NUP88, CYP20A1, OR14A16, UBIAD1, OR11G2, AQP1, SLCO5A1, ERAL1, NHS, APOL3, APOL2, NOS3, SMAGP, XYLT1, RHAG, TMEM86B, OGA, ATP6V0B, ATP6V0C, LAMP5, LAMP3, LAMP2, LAMP1, NAT10,
UQCR11, NCAPH, NCAPG, NONO, PARP4, TRPM8, TRPM4, PARP1, EIF3D, CD81, CD80, CD83, CD82, CD86, SLC8A1, SLC8A3, SLC8A2, BNIP3L, CD8A, CD8B, KIRREL1, PTBP1, PIK3R4, PIK3R1, SLC51A,
SLC51B, RTN4RL1, RTN4RL2, NCAM1, NCAM2, TICAM2, REEP1, ARL6IP5, ARL6IP1, FER, FES, MAPK8IP1, SEC31B, SEC31A, LONP2, LONP1, DLG1, SQLE, SPTLC2, SPTLC3, SPTLC1, ABCD1, ABCD3, ABCD2, ABCD4,
KIR2DS4, KCNH5, KCNH4, KCNH7, KCNH6, KCNH3, KCNH8, SLC28A1, NUP133, NDUFAF5, NDUFAF4, NDUFAF6, NDUFAF1, NDUFAF3, OR2H2, OR2H1, PRKAR1A, DCAKD, BIN2, TIMM50, IGDCC3, HLA-DMA, SYTL1, SYTL2, OR51Q1,
OR10G4, VOPP1, PLEKHH2, MAVS, IL10RA, IL10RB, MSLN, DNAJB4, CIB1, CELSR3, CELSR2, CELSR1, SVIL, CLCNKA, CLCNKB, CYP7B1, UQCRQ, UQCRH, UQCRB, ATP6V0D2, ATP6V0D1, FCAR, PTPN2, PTPN7, PTPN5,
PTPN4, ARRB2, GPNMB, GPAT4, AGPAT3, AGPAT1, GPAT3, HTR4, SLC34A1, SLC34A3, SLC34A2, OR2AE1, UBR5, UBR4, CCNY, TMPRSS13, CD302, CLPTM1L, AP4M1, SDHA, SDHC, SDHB, SDHD, CYP3A43, DLG4,
SLC66A1, ADRA1A, ADRA1B, ADRA1D, GABRG3, GABRG1, TOMM5, FRMPD2, CHP2, GEMIN4, GEMIN5, MLKL, KIF18A, TGM1, TGM3, EIF3H, EIF3K, EIF3L, EIF3A, OR5AC2, EIF3E, EIF3F, RALB, RALA, OR10G7,
OR10G6, OR10G3, OR10G2, OR10G9, ERCC6L, DNAJB6, GRIK1, GRIK2, GRIK3, GRIK4, GRIK5, RNF149, GLRA1, XCR1, NFXL1, ATP6V1C2, ATP6V1C1, PPP1R3F, INPP5A, INPP5B, INPP5K, CNST, VPS37D, VPS37C, VPS37B,
VPS37A, ADAM21, ADAM20, ADAM22, ADAM29, ADAM28, MMEL1, ANXA3, ANXA2, ANXA5, ANXA7, ANXA6, M6PR, CPT2, PYGB, MST1R, SLC19A2, SLC19A3, SLC19A1, TRGC2, FAF1, PGM5, RPL35A, GCN1, BCAP31,
VPS35, VPS39, TAS2R42, TAS2R41, TAS2R40, PXN, THY1, OPN1SW, MMP17, KCNK18, KCNK16, KCNK17, KCNK15, GPRC5D, GPRC5A, GPRC5C, TSC1, ALG10, ALG11, ALG12, PFN1, IL32, HYOU1, ERAP1, RIGI,
DDX52, DDX50, DDX51, DDX56, DDX55, GATM, GPR17, LAG3, OR8K1, OR8K3, GNB4, GNB1, GNB2, OPN1LW, RP2, SYMPK, ADGRV1, CLN5, CLN3, CLN8, OR51I1, OR51I2, HRAS, OR52I2, OR52I1,
DTNBP1, GPR179, GPR171, GPR174, GPR176, SH3YL1, FLNB, OR5I1, LETM1, LANCL2, LANCL1, RAB7A, APLP1, OR4M2, OR4M1, SCTR, HNRNPH1, HNRNPH2, OXER1, HNRNPUL2, HMMR, SGIP1, ANPEP, LTB4R, PGAP6,
EI24, SGMS2, SGMS1, EPS15, OR14A2, CREB3, OR1G1, ACAP2, POPDC2, POPDC3, LPP, ARL4D, ARL4C, GLE1, JAM2, GALNT7, GALNT1, GALNT2, KIF14, KIF15, KIF11, PSEN2, PSEN1, CNOT9, VIPR2,
VIPR1, CACNG8, CACNG3, CACNG6, CACNG7, RANBP17, LAS1L, SLC25A22, SLC25A21, SLC25A26, SLC25A27, SLC25A24, COLCA1, COPB1, COPB2, PSTPIP1, POFUT1, SNX17, SNX16, SNX15, SNX10, SNX18, ICAM5, ICAM4, ICAM2,
ICAM1, MAP4K1, MICU1, NRG1, NRG3, NUMB, MS4A12, CORIN, PPIP5K1, STAG2, CLASP2, CLASP1, OR10T2, CLEC2D, IQSEC1, XPO1, XPO7, GIT1, SPARC, NPC1L1, OR6B1, OR6B2, OR6B3, SLIT2, MED1,
MED6, MED4, PPP5C, MDN1, AREG, MRGPRX4, MRGPRX1, MRGPRX3, MRGPRX2, RUSF1, PRDX6, AP3S2, AP3S1, AXIN1, RDH10, CD38, CD33, CD34, CD36, CD37, APCDD1, PSD4, OR7A2P, ORMDL3, ORMDL1,
CD3D, CD3E, CD3G, OR9K2, MADCAM1, PLCE1, DEF6, SORD, FCGR3A, FCGR3B, CD22, FXYD5, FXYD1, CCR10, OR51A4, G6PC3, TSC2, OR52A1, RHOB, OGFOD3, RASGRF1, RASGRF2, NCS1, PRPF19, TRAF6,
NPR2, NPR3, OR5A2, OR5A1, GRM8, GRM4, GRM6, GRM7, OR4E2, OR4C46, OR4C45, CEP41, EIF2S1, GK, DHRS9, DHRS7, DHRS4, TPO, TPR, HRK, ENG, CDKAL1, CYP4B1, FLT4, GPR78,
FLT1, COL25A1, ELMOD2, TSHR, OR14I1, MS4A6A, OR4X1, OR4X2, TMED10, LTBR, SLCO6A1, SRPRB, CTDNEP1, CD180, FARSB, FARSA, TLN2, LCK, SLC27A1, OR5AS1, TOMM20, TOMM22, ECPAS, SDC1, SDC2,
SDC3, SDC4, SGCE, SGCD, SGCB, NKD2, CNTN2, RPL31, DGKZ, DGKQ, VKORC1L1, DGKH, DGKA, DGKG, DGKD, DGKE, TXNDC12, DDX54, EMCN, EMC9, EMC8, FLOT1, FLOT2, EMC3, EMC2,
EMC1, EMC7, EMC6, EMC4, ANKH, FOLH1, APPBP2, MEAK7, EXOC2, EXOC1, EXOC7, EXOC4, EXOC8, ANK1, ANK2, ANK3, COTL1, CENPE, RAMP1, RAMP3, RAMP2, SSH1, DHX38, DHX34, TTPAL,
OR8K5, MYO9B, ATAD3A, ABCC1, NDUFB9, NDUFB8, NDUFB7, NDUFB6, NDUFB5, NDUFB4, NDUFB3, NDUFB2, NDUFB1, GPR153, PHB1, ATRAID, FIBCD1, EPHB3, EPHB1, EPHB6, EPHB4, MELK, SH3GL2, SLC10A2, ITPRIPL2,
ITPRIPL1, GPA33, MC2R, SPAG8, SLC2A10, DCHS1, C6orf89, TENM2, GAD1, GOPC, OR56A5, STEAP1, STEAP2, STEAP4, WHAMM, IL18R1, GABARAP, CHRNA10, SPTSSA, SPTSSB, CBL, SLC22A4, SLC22A6, SLC22A3, SLC22A9,
CLN6, ABCA7, ABCA2, ABCA3, NBEAL2, EFNB2, NMUR2, NMUR1, ZC4H2, LVRN, VLDLR, DERL1, DERL2, DERL3, IBTK, TNFSF9, CHPT1, TNFSF4, MAS1, RAD50, RNF34, INTS2, INTS1, INTS5, MYL6,
NCEH1, MPP1, MPP7, PALS2, PALS1, SNTG1, SNTG2, YME1L1, GORASP2, FNDC3A, SURF4, CORO2B, VPS50, PLAAT3, CHRNB1, CHRNB3, CHRNB2, CHRNB4, HBEGF, CYP7A1, PLXNA3, MAP2K3, MAP2K2, SCAP, ATP5MC3,
ATP5MC2, OR4P4, GRPR, PSMF1, IFT122, OR2B11, GYS1, ABHD17AP1, SNF8, CAND1, LUZP1, OR5AN1, SPN, GOLIM4, SPPL2A, SPPL2C, SPPL2B, ATP2A1, ATP2A2, GAP43, CYP27B1, AFTPH, ATP1A4, ATP1A3, ATP1A2,
ATP1A1, SPHK2, SPHK1, KISS1R, NAALAD2, NRXN1, OR4D9, MLF2, CFLAR, LARP4B, ASGR1, ASGR2, API5, HLA-DPA1, DENND4C, ITGB1BP1, ZAP70, RAC3, RAC1, CLCN3, CLCN2, CLCN1, CLCN7, CLCN6, CLCN5,
DNAJA1, GALR3, GALR2, GALR1, UTRN, RNF139, MRC1, MYO1G, MYO1C, MYO1A, BCR, CTPS1, CEP55, LGALS8, LGALS3, LPGAT1, TAX1BP3, PTGS2, PTGS1, SLC39A14, BMP1, RASSF9, CHD5, CHD4, TTC1,
PIKFYVE, TTC8, MPL, MPZ, CORO7, PMVK, GRIN2B, GRIN2C, GRIN2A, GRIN2D, IL6ST, SBF1, SBF2, LMBRD2, LMBRD1, TAS2R19, TAS2R14, TAS2R16, TAS2R10, TAS2R13, CYP26A1, HSP90B1, OR8S1, IL2RA, IL2RB,
ZFYVE27, ZFYVE26, TPCN2, IL2RG, ZFYVE28, ERC1, SLC37A4, CDK16, CDK14, BFSP2, BFSP1, MMP25, B3GNT6, B3GNT1, HLA-DRB3, HLA-DRB1, HLA-DRB4, HLA-DRB5, YIF1A, RHO, RHD, TBC1D5, HJV, AAMP, IL6R,
DDX21, DDX20, PARD6B, PARD6A, OR2G3, OR2G2, OR2G6, STOML2, NT5E, GNAQ, GNAS, GNAZ, AGFG2, SLC43A1, TREML1, GPAA1, OR51T1, SLC44A1, SLC44A2, COQ7, MUC20, OR52J3, WWC1, GPR101, GPR107,
SMDT1, MGMT, RNF5, PRPF40A, EPM2A, RECQL, ACTR3, ACTR2, GNRHR, OR5V1, GDE1, LEMD3, LEMD2, NAPG, NAPA, LARP1, LARP4, COL15A1, LGR5, LGR4, TMEM127, TMEM123, SLC35B2, PELP1, S100A9,
S100A8, S100A6, TUSC3, SEC24D, SEC24C, PMEL, COPZ1, COPZ2, RUVBL1, RUVBL2, SHB, SHH, OR1D4, STX2, STX4, STX7, STX6, DRG2, DRG1, LRSAM1, NKTR, KIF2A, KIF2C, TFRC, TFR2,
INSIG1, SUSD5, MLNR, COPG2, GTPBP4, GTPBP1, SMO, CX3CR1, MAGED2, ATP8B2, ATP8B1, ATP8B4, NDUFV2, DDOST, MCOLN1, RTN4R, MX2, MX1, ACVRL1, EFTUD2, ERLIN1, ERLIN2, PLP1, PLP2, CPSF7,
CPSF6, CPSF2, APOBR, HYCC1, HEPACAM2, GCC2, OR6A2, IGHM, DAB2IP, TRDN, MCC, FERMT1, MCU, NISCH, DNAJB11, SYNGR3, CR2, CR1, CD63, CD69, CD68, OR7A17, PSCA, PKN1, KCNE2,
KCNE3, KCNE1, KCNE5, CSNK1D, EHBP1L1, DCP1B, DCP1A, G6PD, G6PC1, ERP44, VPS26A, VPS26B, SREBF2, SREBF1, OR51L1, CIT, MTA2, CUBN, OR52B6, OR52B4, SLC28A2, SLC28A3, ACKR5, GPR183, PARP16,
PARP14, EVL, KCNIP2, GANAB, RGPD8, SPNS1, RAB2A, ETNK1, CA12, RAB21, RAB23, RAB25, RAB26, GLRA3, GLRA2, CD74, ARRDC4, ARRDC1, ARRDC2, ARRDC3, OR4C15, OR4C16, OR4C11, OR4C13, OR4C12,
COX18, COX10, COX15, BET1, ALCAM, TGFBR1, YKT6, OR2AJ1, TJP1, TOR1A, PNKP, PNKD, OR5AR1, GBA1, GAPDH, TMEM70, SLC3A2, SLC3A1, OR1L8, OR1L4, OR1L6, OR1L1, OR1L3, NLRP10, H4C16,
RDH14, ASPRV1, EIF4G2, EIF4G1, CD151, MFSD6, ASCC3, CACNB3, CACNB2, CACNB1, CACNB4, TGFBRAP1, ANKZF1, B3GALNT1, MKI67, RPL3L, GNAT1, GNAT2, CACNG1, PCDH8, RPL36, RPL35, RPL32, RPL30, PCDH7,
ATF4, ATF6, ATF2, PLPP2, PLPP3, PLPP1, GPI, KIAA0319, SDF4, PTGER4, PTGER1, PTGER2, PTGER3, B3GALT4, B3GALT6, B3GALT1, OR13C4, OR13C5, OR13C2, OR13C3, OR13C8, OR13C9, TNFRSF8, TNFRSF9, TNFRSF4,
GUCY2D, GUCY2F, SENP2, SLC2A14, BSG, PLSCR4, OXTR, NCKAP1L, WRNIP1, PARM1, HERPUD1, SLC25A20, CA9, CA2, CA4, OR10Q1, RAPSN, TRGV3, TRPV5, TRPV4, TRPV6, TRPV1, TRPV3, TRPV2, IARS1,
FGFR4, FGFR2, FGFR3, FGFR1, AVPR2, AP2S1, ALDH16A1, NAA15, NAA10, PTGFR, PDE3B, NDUFA6, NDUFA7, COXFA4, NDUFA5, NDUFA2, NDUFA3, NDUFA1, NDUFA8, NDUFA9, BIRC6, ANKRD17, TRAT1, SUSD2, SLC26A11,
PATJ, SDCBP, OR13D1, TOMM70, CSE1L, OR12D1, OR12D2, OR12D3, SLC9C2, BRS3, MITD1, GPLD1, OR2W3, OR2W1, SLC39A8, SLC39A1, SLC39A2, SLC39A4, SLC39A6, SLC39A7, MTHFD1L, RET, REN, TMEM63A, OR51D1,
CAT, CAD, COA1, COA3, HEXA, HEXB, CYLD, HCRTR2, OR52E8, SEMA5B, SEMA5A, SCN5A, TRAM1, OR5F1, VAMP1, VAMP2, VAMP7, VAMP8, VRK2, C19orf38, SLC23A1, LIM2, PLEKHB1, SEC13, JMJD7-PLA2G4B,
OR52W1, DNAJC1, CORO1A, GOSR2, GPR22, GPR20, GPR21, GPR26, GPR25, KCNMB1, KCNMB3, KCNMB2, KCNMB4, PLXNB1, SIRT1, OR4S1, OR4S2, SLC20A1, PSENEN, PGAP3, OFD1, HBS1L, GYPA, GYPC, GYPE,
SNAP25, TAS2R8, SNAP23, LITAF, SNAP29, TNFSF12, TNFSF11, TAS2R1, OR52A4P, ASPH, SSTR2, SSTR5, SSTR4, LDLRAP1, CTNNB1, WNK2, MAN1B1, LBR, ATP1B4, ATP1B2, ATP1B1, SNX3, SNX2, SNX1, SNX6,
SNX5, SNX4, RPL27A, SNX8, KHSRP, ORAI1, PGAM1, GABRA5, GABRA4, GABRA6, GABRA1, GABRA3, GABRA2, SEC61B, DOCK4, NPY5R, NEU4, NEU1, NEU3, OPRL1, MED12, MED13, MED14, MED15, MED16,
MED17, MLEC, SLC30A5, SLC30A6, SLC30A2, SCNN1G, EML4, HLA-DPB1, CNN2, XKR8, EIF5A, RAF1, RPL13A, EFNA4, EFNA3, CLCC1, LRPPRC, NNT, MACF1, LRG1, OR6Q1, PML, STAU1, AQR, SIGLEC8,
SIGLEC9, SIGLEC6, SIGLEC7, SIGLEC1, FOLR2, LILRB5, LILRB2, LILRB1, KSR1, AP3D1, KREMEN1, NOL9, CHTF18, CLPTM1, CDC42, TYRP1, HSD3B7, HSD3B1, HSD3B2, ADAM33, PLCH2, OPN1MW2, RPLP2, RPLP0, KTN1,
NINJ1, NINJ2, NPSR1, SLC16A8, SLC16A1, SLC16A3, SLC16A4, SLC16A7, SLC16A6, ARHGAP32, CACNA1H, CACNA1I, CACNA1A, CACNA1B, CACNA1C, CACNA1D, CACNA1E, CACNA1F, SLC15A2, SLC15A3, SLC15A1, SLC22A13, ABCF3, ABCF2, ABCF1,
PJA2, DDR1, OR6M1, DSG2, KCNJ3, KCNJ2, KCNJ6, KCNJ5, KCNJ4, KCNJ9, KCNJ8, OR2J2, OR2J3, PEX19, PEX10, PEX13, PEX14, PEX16, TMEM198, CALN1, RNF43, AIFM2, IL17RC, IL17RA, HBA1
